# PD232256

Organism: Homo sapiens
Source: Probes & Drugs

Targets (15):
- POLB (DNA polymerase beta): biochemical pActivity 4.45
- FFP: biochemical pActivity 4.3
- HPGD (15-hydroxyprostaglandin dehydrogenase): biochemical pActivity 4.55
- MITF (melanocyte inducing transcription factor): cellular pActivity 5.08
- KMT2A (lysine methyltransferase 2A): biochemical pActivity 4.88
- LMNA (lamin A/C): biochemical pActivity 4.95
- HKDC1 (hexokinase domain containing 1): biochemical pActivity 4.89
- RORC (RAR related orphan receptor C): biochemical pActivity 4.97
- CASP6 (caspase 6): biochemical pActivity 4.68
- L3MBTL1 (L3MBTL histone methyl-lysine binding protein 1): biochemical pActivity 4.45
- ALDH1A1 (aldehyde dehydrogenase 1 family member A1): biochemical pActivity 4.6
- SMN1 (survival of motor neuron 1, telomeric): biochemical pActivity 8.46
- MEN1 (menin 1): biochemical pActivity 4.88
- FBXO3 (F-box protein 3): biochemical pActivity 5.75
- BLM (BLM RecQ like helicase): biochemical pActivity 4.7
